# EP300 (EP300 lysine acetyltransferase) (part 3 of 15)

Organism: Homo sapiens
Source: GTRD 20.06
Method: at least one ChIP-seq meta-cluster of the factor in the promoter, -1000 to +100 bp from the transcription start site

Bound genes, continued:
AP001020.3, AP001021.2, AP001025.1, AP001043.1, AP001046.1, AP001062.2, AP001062.3, AP001063.1, AP001085.1, AP001094.2, AP001099.1, AP001107.2, AP001107.3, AP001107.5, AP001107.6, AP001109.1, AP001117.1, AP001120.1, AP001160.2, AP001160.3, AP001160.4, AP001172.1, AP001172.2, AP001178.1, AP001178.3,
AP001180.2, AP001180.4, AP001189.3, AP001189.4, AP001189.5, AP001198.2, AP001208.1, AP001266.1, AP001267.1, AP001267.2, AP001267.4, AP001269.4, AP001271.1, AP001318.1, AP001330.4, AP001360.1, AP001363.1, AP001363.2, AP001372.1, AP001372.3, AP001412.1, AP001429.1, AP001432.1, AP001434.1, AP001437.1,
AP001442.1, AP001453.1, AP001453.2, AP001458.1, AP001469.1, AP001469.2, AP001469.3, AP001476.1, AP001476.2, AP001486.2, AP001496.1, AP001496.2, AP001527.1, AP001596.1, AP001596.2, AP001599.1, AP001610.3, AP001619.1, AP001625.1, AP001625.2, AP001626.1, AP001628.1, AP001628.2, AP001775.2, AP001781.1,
AP001790.1, AP001880.2, AP001893.3, AP001922.2, AP001922.3, AP001922.6, AP001970.1, AP001972.1, AP001972.2, AP001972.4, AP001999.1, AP002008.1, AP002336.1, AP002358.1, AP002360.2, AP002360.3, AP002383.2, AP002433.1, AP002439.1, AP002478.2, AP002505.1, AP002761.2, AP002761.4, AP002768.1, AP002770.1,
AP002807.1, AP002812.3, AP002815.1, AP002856.1, AP002856.2, AP002856.3, AP002892.2, AP002893.1, AP002993.1, AP003025.1, AP003027.1, AP003031.1, AP003049.2, AP003059.2, AP003064.1, AP003064.2, AP003066.1, AP003068.1, AP003068.3, AP003071.1, AP003071.4, AP003086.2, AP003096.1, AP003100.1, AP003115.1,
AP003119.1, AP003119.3, AP003123.1, AP003128.1, AP003168.2, AP003171.1, AP003174.1, AP003306.1, AP003306.2, AP003354.1, AP003354.2, AP003385.3, AP003392.4, AP003393.1, AP003396.3, AP003419.2, AP003419.3, AP003469.3, AP003471.1, AP003472.2, AP003476.1, AP003486.1, AP003498.1, AP003500.1, AP003501.1,
AP003555.1, AP003555.2, AP003559.1, AP003680.1, AP003692.1, AP003717.1, AP003718.1, AP003785.1, AP003900.1, AP004550.1, AP004609.1, AP004609.3, AP005057.1, AP005120.1, AP005121.1, AP005131.1, AP005131.2, AP005131.3, AP005131.4, AP005131.6, AP005131.7, AP005136.3, AP005137.2, AP005202.1, AP005202.2,
AP005210.1, AP005264.1, AP005264.4, AP005271.1, AP005273.1, AP005329.2, AP005329.3, AP005432.1, AP005432.2, AP005482.2, AP005899.1, AP006219.1, AP006259.1, AP006287.2, AP006295.1, AP006333.1, AP006545.1, AP006547.1, AP006621.1, AP006621.4, AP006623.1, AP006748.1, AP1AR, AP1B1, AP1B1P1,
AP1G1, AP1G2, AP1M1, AP1M2, AP1S1, AP1S2, AP1S3, AP2A1, AP2A2, AP2B1, AP2M1, AP2S1, AP3B1, AP3B2, AP3D1, AP3M1, AP3M2, AP3S1, AP3S2, AP4B1, AP4B1-AS1, AP4E1, AP4M1, AP4S1, AP5B1,
AP5M1, AP5S1, AP5Z1, APAF1, APBA1, APBA2, APBA3, APBB1, APBB1IP, APBB2, APBB3, APC, APC2, APCDD1, APCDD1L, APCDD1L-DT, APEH, APELA, APEX1, APEX2, APH1A, APH1B, API5, APIP, APLF,
APLN, APLNR, APLP1, APLP2, APMAP, APOA1, APOA2, APOA5, APOB, APOBEC1, APOBEC2, APOBEC3A, APOBEC3AP1, APOBEC3B, APOBEC3B-AS1, APOBEC3C, APOBEC3D, APOBEC3F, APOBEC3G, APOBEC3H, APOBEC4, APOBR, APOC1, APOC2, APOC3,
APOC4, APOD, APOE, APOF, APOH, APOL1, APOL2, APOL3, APOL4, APOL6, APOLD1, APOLTP, APOM, APOO, APOOL, APP, APP-DT, APPBP2, APPL1, APPL2, APRG1, APRT, APTR, APTX, AQP1,
AQP10, AQP11, AQP3, AQP4, AQP4-AS1, AQP5, AQP5-AS1, AQP6, AQP7, AQP8, AQP9, AQR, AR, ARAF, ARAP1, ARAP1-AS2, ARAP2, ARAP2-AS1, ARAP3, ARB2A, ARC, ARCN1, AREG, AREL1, ARF1,
ARF3, ARF4, ARF5, ARF6, ARFGAP1, ARFGAP2, ARFGAP3, ARFGEF1, ARFGEF1-DT, ARFGEF2, ARFGEF3, ARFIP1, ARFIP2, ARFRP1, ARG1, ARG2, ARGFX, ARGLU1, ARHGAP1, ARHGAP10, ARHGAP11A, ARHGAP11B-DT, ARHGAP12, ARHGAP15, ARHGAP17,
ARHGAP18, ARHGAP19, ARHGAP19-SLIT1, ARHGAP20, ARHGAP21, ARHGAP22, ARHGAP23, ARHGAP24, ARHGAP25, ARHGAP26, ARHGAP27, ARHGAP27P1-BPTFP1-KPNA2P3, ARHGAP28, ARHGAP29, ARHGAP29-AS1, ARHGAP30, ARHGAP31, ARHGAP31-AS1, ARHGAP32, ARHGAP33, ARHGAP35, ARHGAP36, ARHGAP39, ARHGAP4, ARHGAP40,
ARHGAP42, ARHGAP42-AS1, ARHGAP44, ARHGAP44-AS1, ARHGAP45, ARHGAP5, ARHGAP6, ARHGAP8, ARHGAP9, ARHGDIA, ARHGDIB, ARHGDIG, ARHGEF1, ARHGEF10, ARHGEF10L, ARHGEF11, ARHGEF12, ARHGEF15, ARHGEF16, ARHGEF17, ARHGEF17-AS1, ARHGEF18, ARHGEF19, ARHGEF2, ARHGEF2-AS1,
ARHGEF2-AS2, ARHGEF25, ARHGEF26, ARHGEF26-AS1, ARHGEF28, ARHGEF3, ARHGEF33, ARHGEF37, ARHGEF38, ARHGEF38-IT1, ARHGEF39, ARHGEF4, ARHGEF4-AS1, ARHGEF40, ARHGEF6, ARHGEF7, ARHGEF7-AS2, ARHGEF9, ARID1A, ARID1B, ARID2, ARID3A, ARID3B, ARID3C, ARID4A,
ARID4B, ARID5A, ARID5B, ARIH1, ARIH2, ARIH2OS, ARK2C, ARK2N, ARL1, ARL10, ARL11, ARL13B, ARL14, ARL14EP, ARL14EPL, ARL14EPP1, ARL15, ARL16, ARL17A, ARL2, ARL2-SNX15, ARL2BP, ARL2BPP10, ARL2BPP6, ARL3,
ARL4A, ARL4C, ARL4D, ARL5A, ARL5AP3, ARL5B, ARL5C, ARL6, ARL6IP1, ARL6IP4, ARL6IP5, ARL6IP6, ARL8A, ARL8B, ARL8BP1, ARL9, ARLN, ARLNC1, ARMC1, ARMC10, ARMC12, ARMC2, ARMC3, ARMC5, ARMC6,
ARMC7, ARMC8, ARMC9, ARMCX1, ARMCX2, ARMCX3, ARMCX4, ARMCX5, ARMCX5-GPRASP2, ARMCX6, ARMH1, ARMH2, ARMH3, ARMH4, ARMS2, ARNT, ARNT2, ARNT2-DT, ARPC1A, ARPC1B, ARPC1BP1, ARPC2, ARPC3, ARPC4, ARPC4-TTLL3,
ARPC5, ARPC5L, ARPIN, ARPIN-AP3S2, ARPP19, ARPP21, ARPP21-AS1, ARR3, ARRB1, ARRB2, ARRDC1, ARRDC1-AS1, ARRDC2, ARRDC3, ARRDC3-AS1, ARRDC4, ARSA, ARSB, ARSD, ARSF, ARSG, ARSI, ARSJ, ARSK, ARSL,
ART1, ART3, ART4, ART5, ARTN, ARV1, ARVCF, ARX, AS3MT, ASAH1, ASAH2, ASAH2B, ASAP1, ASAP2, ASAP3, ASB1, ASB10, ASB13, ASB14, ASB15, ASB15-AS1, ASB16, ASB16-AS1, ASB18, ASB2,
ASB4, ASB5, ASB6, ASB7, ASB8, ASB9, ASCC1, ASCC2, ASCC3, ASCL1, ASCL4, ASCL5, ASF1A, ASF1B, ASGR1, ASGR2, ASH1L, ASH1L-AS1, ASH2L, ASIC1, ASIC2, ASIC3, ASIC4, ASIP, ASL,
ASMER1, ASNS, ASNSD1, ASPA, ASPDH, ASPG, ASPH, ASPHD1, ASPHD2, ASPM, ASPN, ASPNAT, ASPSCR1, ASRGL1, ASS1, ASS1P10, ASS1P11, ASS1P14, ASS1P7, ASTE1, ASTILCS, ASTL, ASTN1, ASTN2, ASXL1,
ASXL2, ASXL3, ASZ1, ATAD1, ATAD2, ATAD2B, ATAD3A, ATAD3B, ATAD3C, ATAD5, ATAT1, ATE1, ATF1, ATF2, ATF3, ATF4, ATF5, ATF6, ATF6-DT, ATF6B, ATF7, ATF7-AS1, ATF7-NPFF, ATF7IP, ATF7IP2,
ATG10, ATG101, ATG12, ATG13, ATG14, ATG16L1, ATG16L2, ATG2A, ATG2B, ATG3, ATG4A, ATG4B, ATG4C, ATG4D, ATG5, ATG7, ATG9A, ATG9B, ATIC, ATL1, ATL2, ATL3, ATM, ATMIN, ATN1,
ATOH1, ATOH7, ATOH8, ATOSA, ATOSB, ATOSBP1, ATOX1, ATP10A, ATP10A-DT, ATP10B, ATP10D, ATP11A, ATP11A-AS1, ATP11B, ATP11C, ATP12A, ATP13A1, ATP13A2, ATP13A3, ATP13A4, ATP13A5, ATP1A1, ATP1A1-AS1, ATP1A2, ATP1A3,
ATP1A4, ATP1B1, ATP1B2, ATP1B3, ATP23, ATP2A1, ATP2A1-AS1, ATP2A2, ATP2A3, ATP2B1, ATP2B1-AS1, ATP2B2, ATP2B2-IT1, ATP2B4, ATP2C1, ATP2C2, ATP4A, ATP5F1A, ATP5F1B, ATP5F1C, ATP5F1CP1, ATP5F1D, ATP5F1E, ATP5IF1, ATP5MC1,
ATP5MC2, ATP5MC3, ATP5ME, ATP5MF, ATP5MF-PTCD1, ATP5MFP1, ATP5MG, ATP5MGL, ATP5MGP3, ATP5MJ, ATP5MK, ATP5PB, ATP5PBP1, ATP5PBP8, ATP5PD, ATP5PDP1, ATP5PDP2, ATP5PF, ATP5PO, ATP5POP1, ATP6AP1, ATP6AP1-DT, ATP6AP2, ATP6V0A1, ATP6V0A2,
ATP6V0A4, ATP6V0B, ATP6V0C, ATP6V0CP3, ATP6V0D1, ATP6V0D1-DT, ATP6V0D2, ATP6V0E1, ATP6V0E1P1, ATP6V0E1P4, ATP6V0E2, ATP6V0E2-AS1, ATP6V1A, ATP6V1B1, ATP6V1B1-AS1, ATP6V1B2, ATP6V1C1, ATP6V1C2, ATP6V1D, ATP6V1E1, ATP6V1E2, ATP6V1F, ATP6V1FP1, ATP6V1FP2, ATP6V1G1,
ATP6V1G1P2, ATP6V1G1P4, ATP6V1G1P5, ATP6V1G2, ATP6V1G2-DDX39B, ATP6V1H, ATP7A, ATP7B, ATP8A1, ATP8A2, ATP8B1, ATP8B1-AS1, ATP8B2, ATP8B3, ATP8B4, ATP8B4-AS1, ATP8B5P, ATP9A, ATP9B, ATPAF1, ATPAF2, ATPSCKMT, ATR, ATRAID, ATRN,
ATRNL1, ATRX, ATXN1, ATXN10, ATXN1L, ATXN2, ATXN2-AS, ATXN2L, ATXN3, ATXN7, ATXN7L1, ATXN7L2, ATXN7L3, ATXN7L3-AS1, ATXN7L3B, ATXN8OS, AUH, AUNIP, AUP1, AURKA, AURKAIP1, AURKB, AURKBP1, AURKC, AUTS2,
AVEN, AVIL, AVL9, AVPI1, AVPR1A, AVPR1B, AVPR1B-DT, AVPR2, AXDND1, AXIN1, AXIN2, AXL, AZGP1, AZGP1P1, AZGP1P2, AZI2, AZIN1, AZIN2, AZU1, B2M, B3GALNT1, B3GALNT2, B3GALT1-AS1, B3GALT2, B3GALT4,
B3GALT5, B3GALT5-AS1, B3GALT6, B3GALT9, B3GAT1, B3GAT2, B3GAT3, B3GLCT, B3GNT2, B3GNT3, B3GNT4, B3GNT5, B3GNT6, B3GNT7, B3GNT8, B3GNTL1P1, B4GALNT1, B4GALNT2, B4GALNT2P1, B4GALNT3, B4GALNT4, B4GALT1, B4GALT1-AS1, B4GALT2, B4GALT3,
B4GALT4, B4GALT5, B4GALT6, B4GALT7, B4GAT1, B4GAT1-DT, B9D1, B9D2, BAALC, BAAT, BABAM1, BABAM2, BABAM2-AS2, BACC1, BACE1, BACE1-AS, BACE2, BACH1-IT1, BACH1-IT3, BACH2, BAD, BAG1, BAG2, BAG3, BAG4,
BAG5, BAG6, BAHCC1, BAHD1, BAIAP2, BAIAP2-DT, BAIAP2L1, BAIAP2L2, BAIAP3, BAK1, BALR6, BAMBI, BANCR, BANF1, BANF2, BANK1, BANP, BAP1, BARD1, BARHL1, BARHL2, BARX1, BARX1-DT, BARX2, BASP1,
BASP1-AS1, BATF, BATF2, BATF3, BAX, BAZ1A, BAZ1A-AS1, BAZ1B, BAZ2A, BAZ2B, BAZ2B-AS1, BBC3, BBIP1, BBIP1P1, BBLN, BBOF1, BBOX1, BBOX1-AS1, BBS1, BBS10, BBS12, BBS2, BBS4, BBS5, BBS7,
BBS7-DT, BBS9, BBX, BCAM, BCAN, BCAN-AS2, BCAP29, BCAP31, BCAR1, BCAR3, BCAR4, BCAS1, BCAS2, BCAS3, BCAS4, BCAT1, BCAT2, BCCIP, BCDIN3D, BCDIN3D-AS1, BCHE, BCKDHA, BCKDHB, BCKDK, BCL10,
BCL11A, BCL11B, BCL2, BCL2A1, BCL2L1, BCL2L1-AS1, BCL2L10, BCL2L11, BCL2L12, BCL2L13, BCL2L14, BCL2L15, BCL2L2, BCL2L2-PABPN1, BCL3, BCL6, BCL6B, BCL7A, BCL7B, BCL7C, BCL9, BCL9L, BCLAF1, BCO1, BCO2,
BCOR, BCORL1, BCORP1, BCR, BCRP2, BCRP3, BCRP4, BCRP7, BCRP8, BCS1L, BCYRN1, BDH1, BDH2, BDKRB1, BDKRB2, BDNF, BDNF-AS, BDP1, BEAN1, BEAN1-AS1, BECN1, BEGAIN, BEND3, BEND3P2, BEND4,
BEND5, BEND6, BEND7, BEST1, BEST2, BEST3, BEST4, BET1, BET1L, BEX1, BEX2, BEX3, BEX4, BEX5, BFAR, BFSP1, BFSP2, BFSP2-AS1, BGLAP, BGLT3, BGN, BHLHA15, BHLHA9, BHLHE22, BHLHE22-AS1,
BHLHE23, BHLHE40, BHLHE40-AS1, BHLHE41, BHMT, BHMT2, BICC1, BICD1, BICD1-AS1, BICD1P1, BICD2, BICDL1, BICDL2, BICRA, BICRA-AS2, BICRAL, BID, BIK, BIN1, BIN2, BIN3, BIRC2, BIRC3, BIRC5, BIRC6,
BIRC7, BISPR, BIVM, BIVM-ERCC5, BKGD, BLACAT1, BLACE, BLCAP, BLK, BLM, BLMH, BLNK, BLOC1S1, BLOC1S2, BLOC1S3, BLOC1S4, BLOC1S5, BLOC1S5-TXNDC5, BLOC1S6, BLTP1, BLTP2, BLTP3A, BLTP3B, BLTP3B-DT, BLVRA,
BLVRB, BLZF1, BMAL1, BMAL2, BMAL2-AS1, BMERB1, BMF, BMI1, BMI1P1, BMP1, BMP2, BMP2K, BMP2K-DT, BMP3, BMP4, BMP5, BMP6, BMP7, BMP8A, BMP8B, BMPER, BMPR1A, BMPR1AP1, BMPR1B, BMPR2,
BMS1, BMS1P1, BMS1P10, BMS1P3, BMS1P4, BMS1P4-AGAP5, BMX, BNC1, BNC2, BNC2-AS1, BNIP1, BNIP2, BNIP3, BNIP3L, BNIP3P10, BNIP3P14, BNIP3P16, BNIP3P18, BNIP3P23, BNIP3P26, BNIP3P29, BNIP3P31, BNIP3P39, BNIP3P42, BNIP3P45,
BNIP3P46, BNIP3P8, BNIP5, BNIPL, BOC, BOD1, BOD1L1, BOK, BOLA1, BOLA2P3, BOLA3, BOLA3-DT, BOLL, BOP1, BORA, BORCS5, BORCS6, BORCS7, BORCS8, BPGM, BPHL, BPI, BPIFA4P, BPIFB1, BPIFB2,
BPIFB4, BPIFB9P, BPIFC, BPNT1, BPNT2, BPTF, BRAF, BRAP, BRAT1, BRCA1, BRCA2, BRCC3, BRCC3P1, BRD1, BRD10, BRD2, BRD3, BRD3OS, BRD4, BRD7, BRD7P2, BRD7P5, BRD8, BRD9, BRD9P1,
BRDT, BRF1, BRF2, BRI3, BRI3BP, BRI3BPP1, BRICD5, BRINP1, BRINP2, BRINP3, BRINP3-DT, BRIP1, BRIX1, BRIX1P1, BRK1, BRK1P2, BRME1, BRMS1, BRMS1L, BROX, BRPF1, BRPF3, BRSK1, BRSK2, BRWD1,
BRWD1P3, BRWD3, BSCL2, BSDC1, BSG, BSN, BSN-DT, BSPRY, BST1, BST2, BSX, BTAF1, BTBD1, BTBD10, BTBD10P1, BTBD16, BTBD17, BTBD18, BTBD19, BTBD2, BTBD3, BTBD3-AS1, BTBD6, BTBD7, BTBD8,
BTBD9, BTBD9-AS1, BTC, BTD, BTF3, BTF3L4, BTF3P14, BTG1, BTG2, BTG2-DT, BTG3, BTG3-AS1, BTG4, BTK, BTLA, BTN1A1, BTN2A1, BTN2A2, BTN2A3P, BTN3A1, BTN3A2, BTN3A3, BTNL12P, BTNL8, BTNL9,
BTRC, BUB1, BUB1B, BUB3, BUD13, BUD13-DT, BUD23, BUD31, BX005019.1, BX005266.1, BX072579.2, BX119904.2, BX255923.1, BX255925.1, BX284668.6, BX322234.2, BX322559.1, BX323046.1, BX324167.2, BX470209.1, BX470209.2, BX539320.1, BX640514.1, BX640515.1, BX649601.1,
BYSL, BZW1, BZW1-AS1, BZW2, C10orf105, C10orf143, C10orf53, C10orf55, C10orf62, C10orf67, C10orf67-AS1, C10orf71, C10orf88, C10orf88B, C10orf90, C10orf95-AS1, C11orf21, C11orf24, C11orf40, C11orf52, C11orf58, C11orf65, C11orf68, C11orf71, C11orf86,
C11orf87, C11orf91, C11orf96, C11orf97, C11orf98, C11orf98P3, C12orf42, C12orf42-AS1, C12orf43, C12orf56, C12orf57, C12orf60, C12orf74, C12orf75, C12orf75-AS1, C12orf76, C13orf42, C13orf46, C14orf119, C14orf132, C14orf180, C14orf39, C14orf93, C15orf40, C15orf61,
C15orf62, C16orf46, C16orf46-AS1, C16orf54, C16orf82, C16orf86, C16orf89, C16orf95, C16orf95-DT, C17orf100, C17orf107, C17orf113, C17orf114, C17orf58, C17orf67, C17orf75, C18orf15, C18orf32, C18orf54, C18orf63, C19orf12, C19orf25, C19orf33, C19orf38, C19orf44,
C19orf47, C19orf48P, C19orf53, C19orf67, C19orf73, C19orf81, C19orf84, C19orf85, C1D, C1GALT1, C1GALT1C1, C1GALT1C1L, C1GALT1P3, C1orf105, C1orf116, C1orf122, C1orf141, C1orf146, C1orf159, C1orf162, C1orf167, C1orf167-AS1, C1orf174, C1orf185, C1orf198,
C1orf21, C1orf21-DT, C1orf210, C1orf216, C1orf220, C1orf226, C1orf232, C1orf35, C1orf50, C1orf52, C1orf53, C1orf54, C1orf56, C1orf74, C1orf87, C1orf94, C1QA, C1QB, C1QBP, C1QC, C1QL1, C1QL1P1, C1QL3, C1QL4, C1QTNF1,
C1QTNF1-AS1, C1QTNF12, C1QTNF2, C1QTNF3, C1QTNF3-AMACR, C1QTNF4, C1QTNF5, C1QTNF6, C1QTNF7, C1QTNF7-AS1, C1QTNF8, C1QTNF9, C1QTNF9B, C1R, C1RL, C1RL-AS1, C1S, C2, C20orf141, C20orf144, C20orf203, C20orf204, C20orf96, C21orf58, C21orf91,
C21orf91-OT1, C22orf15, C22orf23, C22orf31, C22orf39, C22orf46P, C2CD2, C2CD2L, C2CD3, C2CD4A, C2CD4B, C2CD4C, C2CD4D, C2CD5, C2orf15, C2orf42, C2orf48, C2orf68, C2orf69, C2orf69P4, C2orf72, C2orf76, C2orf78, C2orf80, C2orf92,
C3, C3AR1, C3orf18, C3orf36, C3orf38, C3orf49, C3orf52, C3orf62, C3orf70, C3orf80, C3orf85, C3orf86P, C3P1, C4BPA, C4BPAP2, C4BPB, C4orf17, C4orf33, C4orf36, C4orf46, C4orf50, C4orf51, C4orf54, C5, C5AR1,
C5AR2, C5orf15, C5orf22, C5orf24, C5orf34, C5orf46, C5orf47, C5orf52, C5orf58, C5orf63, C6, C6orf118, C6orf120, C6orf132, C6orf136, C6orf141, C6orf163, C6orf47, C6orf52, C6orf58, C6orf62, C6orf89, C7, C7orf25, C7orf33,
C7orf57, C7orf78, C8A, C8B, C8G, C8orf33, C8orf34, C8orf34-AS1, C8orf44, C8orf48, C8orf49, C8orf58, C8orf74, C8orf76, C8orf82, C8orf88, C9, C9orf152, C9orf153, C9orf163, C9orf40, C9orf43, C9orf47, C9orf50, C9orf57,
C9orf72, C9orf78, C9orf85, CA1, CA10, CA11, CA12, CA13, CA14, CA2, CA3, CA4, CA5A, CA5B, CA5BP1, CA6, CA7, CA8, CA9, CAAP1, CAB39, CAB39L, CAB39P1, CABCOCO1, CABIN1,
CABLES1, CABLES2, CABP1, CABP1-DT, CABP2, CABP4, CABP5, CABP7, CABP7-DT, CABS1, CABYR, CACFD1, CACHD1, CACNA1A, CACNA1B, CACNA1B-AS2, CACNA1C-AS4, CACNA1C-IT2, CACNA1D, CACNA1E, CACNA1F, CACNA1G, CACNA1G-AS1, CACNA1H, CACNA1S,
CACNA2D1, CACNA2D2, CACNA2D3, CACNA2D3-AS1, CACNA2D4, CACNB1, CACNB2, CACNB3, CACNB4, CACNG2, CACNG4, CACNG5, CACNG6, CACNG7, CACNG8, CACTIN, CACTIN-AS1, CACUL1, CACYBP, CAD, CADM1, CADM2, CADM3, CADM4, CADPS,
CADPS2, CAGE1, CALB1, CALB2, CALCA, CALCB, CALCOCO1, CALCOCO2, CALCP, CALCR, CALCRL, CALD1, CALHM1, CALHM2, CALHM3, CALHM4, CALHM5, CALHM6, CALM1, CALM1P1, CALM2, CALM3, CALML3, CALML4, CALML5,
CALML6, CALN1, CALR, CALR3, CALU, CALY, CAMK1, CAMK1D, CAMK1G, CAMK2A, CAMK2B, CAMK2D, CAMK2G, CAMK2N1, CAMK2N2, CAMK4, CAMKK1, CAMKK2, CAMKMT, CAMKV, CAMLG, CAMP, CAMSAP1, CAMSAP2, CAMSAP3,
CAMTA1, CAMTA1-AS3, CAMTA2, CAND1, CAND2, CANT1, CANX, CAP1, CAP1P1, CAP1P2, CAP2, CAP2P1, CAPG, CAPN1, CAPN1-AS1, CAPN10, CAPN10-DT, CAPN12, CAPN13, CAPN14, CAPN15, CAPN2, CAPN3, CAPN5, CAPN6,
CAPN7, CAPN8, CAPN9, CAPN9-AS1, CAPNS1, CAPNS2, CAPRIN1, CAPRIN2, CAPS, CAPS2, CAPZA1, CAPZA2, CAPZB, CARD10, CARD11, CARD14, CARD16, CARD19, CARD6, CARD8, CARD8-AS1, CARD9, CARF, CARHSP1, CARHSP1-DT,
CARM1, CARMIL1, CARMIL2, CARMIL3, CARNMT1, CARNS1, CARS1, CARS1P2, CARS2, CARTPT, CASC11, CASC16, CASC17, CASC18, CASC2, CASC23, CASC3, CASC8, CASC9, CASD1, CASK, CASKIN1, CASKIN2, CASP1, CASP10,
CASP2, CASP3, CASP3P1, CASP4, CASP4LP, CASP5, CASP6, CASP7, CASP8, CASP8AP2, CASP9, CASQ1, CASQ2, CASR, CASS4, CAST, CASTOR1, CASTOR2, CASTOR3P, CASZ1, CAT, CATIP, CATIP-AS1, CATIP-AS2, CATSPER1,
CATSPER2P1, CATSPER2P2, CATSPER4, CATSPERB, CATSPERD, CATSPERE, CATSPERG, CATSPERQ, CATSPERT, CATSPERZ, CAV1, CAV2, CAV2-DT, CAV3, CAVIN1, CAVIN2, CAVIN3, CAVIN4, CBARP, CBFA2T2, CBFA2T3, CBFB, CBL, CBLB, CBLC,
CBLL1, CBLL1-AS1, CBLN1, CBLN2, CBLN3, CBR1, CBR3, CBR3-AS1, CBR4, CBS, CBX1, CBX2, CBX3, CBX3P10, CBX3P2, CBX4, CBX5, CBX6, CBX7, CBX8, CBY1, CBY2, CBY3, CC2D1A, CC2D1B,
CC2D2A, CC2D2B, CCAR1, CCAR2, CCBE1, CCDC102A, CCDC102B, CCDC106, CCDC107, CCDC110, CCDC112, CCDC116, CCDC117, CCDC12, CCDC120, CCDC121, CCDC122, CCDC124, CCDC125, CCDC126, CCDC127, CCDC13, CCDC13-AS1, CCDC13-AS2, CCDC134,
CCDC136, CCDC137, CCDC137P1, CCDC138, CCDC14, CCDC140, CCDC141, CCDC142, CCDC144A, CCDC144CP, CCDC144NL, CCDC146, CCDC146-AS1, CCDC148, CCDC149, CCDC15, CCDC150, CCDC152, CCDC154, CCDC157, CCDC158, CCDC159, CCDC160, CCDC162P, CCDC163,
CCDC166, CCDC167, CCDC169, CCDC169-SOHLH2, CCDC17, CCDC170, CCDC171, CCDC172, CCDC174, CCDC175, CCDC177, CCDC178, CCDC179, CCDC18, CCDC180, CCDC181, CCDC183, CCDC183-AS1, CCDC184, CCDC186, CCDC187, CCDC188, CCDC190, CCDC191, CCDC192,
CCDC194, CCDC195, CCDC196, CCDC198, CCDC22, CCDC24, CCDC25, CCDC27, CCDC28A, CCDC28A-AS1, CCDC28B, CCDC3, CCDC30, CCDC32, CCDC33, CCDC33-AS1, CCDC34, CCDC38, CCDC39-AS1, CCDC40, CCDC42, CCDC43, CCDC47, CCDC50, CCDC51,
CCDC54, CCDC57, CCDC59, CCDC6, CCDC60, CCDC61, CCDC62, CCDC63, CCDC66, CCDC68, CCDC69, CCDC7, CCDC70, CCDC71, CCDC71L, CCDC73, CCDC74A, CCDC74B, CCDC74BP1, CCDC77, CCDC78, CCDC8, CCDC80, CCDC81, CCDC82,
CCDC83, CCDC85A, CCDC85B, CCDC85C, CCDC86, CCDC86-AS1, CCDC86P1, CCDC86P2, CCDC87, CCDC88A, CCDC88B, CCDC88C, CCDC88C-DT, CCDC89, CCDC9, CCDC90B, CCDC91, CCDC92, CCDC92B, CCDC93, CCDC97, CCDC9B, CCDST, CCER1, CCER2,
CCHCR1, CCK, CCKAR, CCKBR, CCL1, CCL11, CCL13, CCL14, CCL15, CCL16, CCL17, CCL19, CCL2, CCL20, CCL22, CCL23, CCL24, CCL25, CCL26, CCL27, CCL3, CCL3-AS1, CCL3L3, CCL4, CCL4L2,
CCL5, CCL5-AS1, CCL7, CCM2, CCM2L, CCN1, CCN2, CCN3, CCN4, CCN5, CCN6, CCNA1, CCNA2, CCNB1, CCNB1IP1, CCNB2, CCNB3, CCNC, CCND1, CCND2, CCND2-AS1, CCND3, CCND3P1, CCNDBP1, CCNE1,
CCNE2, CCNF, CCNG1, CCNG1P1, CCNG2, CCNG2P1, CCNH, CCNI, CCNI2, CCNJ, CCNJL, CCNK, CCNL1, CCNL2, CCNO, CCNO-DT, CCNP, CCNQ, CCNT1, CCNT2, CCNY, CCNYL1, CCNYL2, CCNYL7, CCP110,
CCPG1, CCR1, CCR10, CCR2, CCR3, CCR4, CCR5, CCR5AS, CCR6, CCR7, CCRL2, CCS, CCSAP, CCSER1, CCSER2, CCT2, CCT3, CCT4, CCT5, CCT5P2, CCT6A, CCT6B, CCT6P1, CCT6P3, CCT7,
CCT7P1, CCT7P2, CCT8, CCT8L1P, CCZ1, CCZ1B, CCZ1P1, CD101, CD101-AS1, CD109, CD109-AS1, CD151, CD160, CD163, CD163L1, CD164, CD164L2, CD177, CD180, CD19, CD1C, CD1D, CD1E, CD200, CD200R1,
CD207, CD22, CD226, CD24, CD244, CD247, CD248, CD24P5, CD27, CD27-AS1, CD274, CD276, CD28, CD2AP, CD2BP2, CD300A, CD300C, CD300E, CD300LB, CD300LD, CD300LF, CD300LG, CD302, CD320, CD33,
CD34, CD36, CD37, CD38, CD3D, CD3E, CD4, CD40, CD44, CD44-DT, CD46, CD46P1, CD47, CD48, CD5, CD52, CD53, CD55, CD58, CD59, CD5L, CD6, CD63, CD63-AS1, CD68,
CD69, CD7, CD70, CD72, CD74, CD79A, CD79B, CD80, CD81, CD81-AS1, CD82, CD83, CD83P1, CD84, CD86, CD8A, CD9, CD93, CD96, CD99, CD99L2, CD99P1, CDADC1, CDAN1, CDC123,
CDC14A, CDC14B, CDC16, CDC20, CDC20-DT, CDC20B, CDC23, CDC25A, CDC25B, CDC25C, CDC26, CDC27, CDC34, CDC37, CDC37L1, CDC37L1-DT, CDC40, CDC42, CDC42BPA, CDC42BPB, CDC42BPG, CDC42EP1, CDC42EP2, CDC42EP3, CDC42EP4,
CDC42EP5, CDC42P1, CDC42SE1, CDC42SE2, CDC45, CDC50A, CDC50B, CDC5L, CDC6, CDC7, CDC73, CDCA2, CDCA3, CDCA3P1, CDCA4, CDCA4P1, CDCA5, CDCA7, CDCA7L, CDCA8, CDCP1, CDCP2, CDH1, CDH10, CDH11,
CDH12, CDH13, CDH13-AS2, CDH15, CDH16, CDH17, CDH18, CDH18-AS1, CDH19, CDH2, CDH2-AS1, CDH20, CDH22, CDH23, CDH23-AS1, CDH24, CDH26, CDH3, CDH3-AS1, CDH4, CDH4-AS1, CDH4-AS2, CDH5, CDH6, CDH7,
CDH8, CDH9, CDHR1, CDHR2, CDHR3, CDHR4, CDHR5, CDIN1, CDIP1, CDIPT, CDIPTOSP, CDK1, CDK10, CDK11A, CDK11B, CDK12, CDK13, CDK14, CDK15, CDK16, CDK17, CDK18, CDK19, CDK2, CDK20,
CDK2AP1, CDK2AP2, CDK3, CDK4, CDK4P1, CDK5, CDK5R1, CDK5R2, CDK5RAP1, CDK5RAP2, CDK5RAP3, CDK6, CDK6-AS1, CDK7, CDK8, CDK9, CDKAL1, CDKL1, CDKL2, CDKL3, CDKL4, CDKL5, CDKN1A, CDKN1B, CDKN1C,
CDKN2A, CDKN2AIP, CDKN2B, CDKN2B-AS1, CDKN2C, CDKN2D, CDKN3, CDNF, CDO1, CDON, CDPF1, CDR2, CDR2-DT, CDR2L, CDRT15P3, CDRT4, CDRT7, CDRT8, CDS1, CDS2, CDSN, CDT1, CDV3, CDX1, CDX2,
CDX4, CDYL, CDYL-AS1, CDYL2, CEACAM1, CEACAM16, CEACAM16-AS1, CEACAM19, CEACAM20, CEACAM21, CEACAM22P, CEACAM3, CEACAM4, CEACAM6, CEACAM7, CEACAM8, CEACAMP1, CEACAMP10, CEBPA, CEBPA-DT, CEBPB, CEBPB-AS1, CEBPD, CEBPE, CEBPG,
CEBPZ, CEBPZOS, CECR2, CECR3, CEDORA, CEL, CELA2A, CELA2B, CELA3A, CELF1, CELF2, CELF2-AS2, CELF3, CELF4, CELF5, CELF6, CELSR1, CELSR2, CELSR3, CEMIP, CEMIP2, CEMP1, CENATAC, CEND1, CENPA,
CENPB, CENPBD1P, CENPC, CENPE, CENPF, CENPH, CENPI, CENPK, CENPL, CENPM, CENPN, CENPO, CENPP, CENPPP1, CENPQ, CENPS, CENPS-CORT, CENPT, CENPU, CENPV, CENPW, CENPX, CEP104, CEP112, CEP120,
CEP126, CEP128, CEP131, CEP135, CEP15, CEP152, CEP162, CEP164, CEP164P1, CEP170, CEP170B, CEP19, CEP192, CEP192P1, CEP20, CEP250, CEP290, CEP295, CEP295NL, CEP350, CEP41, CEP43, CEP44, CEP55, CEP57,
CEP57L1, CEP63, CEP68, CEP70, CEP72, CEP76, CEP78, CEP83, CEP83-DT, CEP85, CEP85L, CEP89, CEP95, CEP97, CEPT1, CER1, CERCAM, CERK, CERKL, CEROX1, CERS1, CERS2, CERS3, CERS4, CERS5,
CERS6, CERS6-AS1, CERT1, CES1, CES2, CES3, CES4A, CES5A, CETN1, CETN2, CETN3, CETN3-AS1, CETP, CFAP100, CFAP100-DT, CFAP107, CFAP119, CFAP126, CFAP141, CFAP144, CFAP157, CFAP161, CFAP184, CFAP184-OT1, CFAP20,
CFAP206, CFAP20DC, CFAP20DC-AS1, CFAP210, CFAP221, CFAP251, CFAP263, CFAP276, CFAP298, CFAP298-TCP10L, CFAP299, CFAP300, CFAP36, CFAP410, CFAP418, CFAP418-AS1, CFAP43, CFAP44, CFAP45, CFAP46, CFAP47, CFAP52, CFAP53, CFAP53P1, CFAP54,
CFAP57, CFAP58, CFAP58-DT, CFAP61, CFAP65, CFAP65-AS1, CFAP68, CFAP69, CFAP69P1, CFAP70, CFAP73, CFAP74, CFAP77, CFAP90, CFAP91, CFAP92, CFAP95, CFAP95-DT, CFAP96, CFAP97, CFAP97D1, CFAP97D2, CFAP99, CFB, CFD,
CFDP1, CFH, CFHR4, CFI, CFL1, CFL1P1, CFL2, CFLAR, CFLAR-AS1, CFP, CFTR, CGA, CGAS, CGB1, CGB2, CGB7, CGGBP1, CGN, CGNL1, CGREF1, CGRRF1, CH25H, CHAC1, CHAC2, CHAD,
CHADL, CHAF1A, CHAF1B, CHAMP1, CHAT, CHCHD1, CHCHD10, CHCHD2, CHCHD2P1, CHCHD3, CHCHD4, CHCHD5, CHCHD6, CHCHD7, CHCT1, CHD1, CHD1L, CHD2, CHD3, CHD4, CHD5, CHD6, CHD7, CHD8, CHD9,
CHD9NB, CHDH, CHEK1, CHEK2, CHEK2P2, CHERP, CHFR, CHGA, CHGB, CHI3L1, CHI3L2, CHIA, CHIAP1, CHIC1, CHIC2, CHID1, CHILL1, CHIT1, CHKA, CHKB, CHKB-CPT1B, CHKB-DT, CHL1, CHL1-AS1, CHLSN,
CHM, CHML, CHMP1A, CHMP1AP1, CHMP1B, CHMP1B2P, CHMP2A, CHMP2B, CHMP3, CHMP3-AS1, CHMP4A, CHMP4B, CHMP4C, CHMP5, CHMP6, CHMP7, CHN1, CHN2, CHODL, CHORDC1, CHP1, CHP2, CHPF, CHPF2, CHPT1,
CHRAC1, CHRD, CHRDL1, CHRDL2, CHRM1, CHRM1-AS1, CHRM2, CHRM3, CHRM3-AS1, CHRM3-AS2, CHRM5, CHRNA1, CHRNA10, CHRNA2, CHRNA3, CHRNA4, CHRNA5, CHRNA6, CHRNA7, CHRNA9, CHRNB1, CHRNB2, CHRNB4, CHRNE, CHRNG,
CHROMR, CHST1, CHST10, CHST11, CHST12, CHST13, CHST14, CHST15, CHST2, CHST3, CHST4, CHST5, CHST6, CHST7, CHST8, CHST9, CHSY1, CHSY3, CHTF18, CHTF8, CHTOP, CHUK, CHURC1, CHURC1-FNTB, CIAO1,
CIAO2A, CIAO2B, CIAO3, CIAPIN1, CIART, CIB1, CIB2, CIB3, CIB4, CIBAR1, CIBAR1-DT, CIBAR1P2, CIBAR2, CIC, CICP12, CIDEA, CIDEB, CIDEC, CIDECP1, CIITA, CILK1, CILP, CILP2, CIMAP1A, CIMAP1B,
CIMAP1C, CIMAP1D, CIMAP2, CIMAP3, CIMIP1, CIMIP2B, CIMIP2C, CIMIP4, CIMIP5, CIMIP6, CIMIP7, CINP, CIP2A, CIPC, CIR1P2, CIRBP, CIRBP-AS1, CIROZ, CIRSR, CISD1, CISD2, CISD3, CISH, CISTR, CIT,
CITED1, CITED2, CITED4, CIZ1, CKAP2, CKAP2-DT, CKAP2L, CKAP2LP1, CKAP4, CKAP5, CKB, CKLF, CKLF-CMTM1, CKM, CKMT2, CKMT2-AS1, CKS1B, CKS2, CLASP1, CLASP2, CLASRP, CLBA1, CLCA2, CLCA3P, CLCA4,
CLCA4-AS1, CLCC1, CLCF1, CLCN1, CLCN2, CLCN3, CLCN3P1, CLCN4, CLCN5, CLCN6, CLCN7, CLCNKA, CLCNKB, CLDN1, CLDN10, CLDN10-AS1, CLDN11, CLDN12, CLDN14, CLDN14-AS1, CLDN15, CLDN16, CLDN19, CLDN2, CLDN20,
CLDN22, CLDN23, CLDN24, CLDN25, CLDN3, CLDN4, CLDN5, CLDN6, CLDN7, CLDN8, CLDN9, CLDND1, CLDND1-AS1, CLDND2, CLEC10A, CLEC11A, CLEC12A, CLEC12B, CLEC14A, CLEC16A, CLEC17A, CLEC1A, CLEC2A, CLEC2B, CLEC2D,
CLEC2L, CLEC3A, CLEC3B, CLEC4A, CLEC4C, CLEC4D, CLEC4E, CLEC4G, CLEC4GP1, CLEC4OP, CLEC5A, CLEC7A, CLEC9A, CLECL1P, CLGN, CLHC1, CLIC1, CLIC2, CLIC3, CLIC4, CLIC5, CLIC6, CLINT1, CLIP1, CLIP2,
CLIP3, CLIP4, CLK1, CLK2, CLK3, CLK4, CLMAT3, CLMB, CLMN, CLMP, CLN3, CLN5, CLN6, CLN8, CLN8-AS1, CLNK, CLNS1A, CLOCK, CLP1, CLPB, CLPP, CLPS, CLPSL1, CLPSL2, CLPTM1,
CLPTM1L, CLPX, CLRN3, CLSPN, CLSTN1, CLSTN2, CLSTN2-AS1, CLSTN3, CLTA, CLTB, CLTC, CLTCL1, CLTRN, CLU, CLUH, CLUHP3, CLUHP6, CLUL1, CLVS1, CLVS2, CLXN, CLYBL, CLYBL-AS2, CMAHP, CMARR,
CMAS, CMBL, CMC1, CMC2, CMC4, CMIP, CMKLR1, CMKLR2, CMPK1, CMPK1P2, CMPK2, CMTM2, CMTM3, CMTM4, CMTM5, CMTM6, CMTM7, CMTM8, CMTR1, CMTR2, CMYA5, CNBD1, CNBD2, CNBP, CNDP1,
CNDP2, CNEP1R1, CNFN, CNGA1, CNGA3, CNGA4, CNGB1, CNGB3, CNIH1, CNIH2, CNIH3, CNIH3-AS2, CNIH4, CNKSR1, CNKSR2, CNKSR3, CNMD, CNN1, CNN2, CNN3, CNNM2, CNNM3, CNNM4, CNOT1, CNOT10,
CNOT11, CNOT12, CNOT2, CNOT3, CNOT4, CNOT6, CNOT6L, CNOT7, CNOT8, CNOT9, CNP, CNPPD1, CNPY1, CNPY2, CNPY3, CNPY4, CNR1, CNR2, CNRIP1, CNST, CNTD1, CNTF, CNTFR, CNTFR-AS1, CNTLN,
CNTN1, CNTN2, CNTN3, CNTN4, CNTN5, CNTN6, CNTNAP1, CNTNAP2, CNTNAP3, CNTNAP3B, CNTNAP4, CNTNAP5, CNTNAP5-DT, CNTRL, CNTROB, COA1, COA3, COA4, COA5, COA6, COA6-AS1, COA7, COA8, COASY, COBL,
COBLL1, COBLP1, COCH, COG1, COG2, COG3, COG4, COG5, COG6, COG7, COG8, COIL, COL10A1, COL11A1, COL11A2, COL12A1, COL13A1, COL14A1, COL15A1, COL16A1, COL17A1, COL18A1, COL18A1-AS1, COL18A1-AS2, COL19A1,
COL1A1, COL1A2, COL20A1, COL21A1, COL22A1, COL23A1, COL24A1, COL25A1, COL25A1-DT, COL26A1, COL27A1, COL28A1, COL2A1, COL3A1, COL4A1, COL4A2, COL4A2-AS1, COL4A2-AS2, COL4A3, COL4A4, COL4A5, COL4A6, COL5A1, COL5A2, COL5A3,
COL6A1, COL6A2, COL6A3, COL6A4P1, COL6A5, COL6A6, COL7A1, COL8A1, COL8A2, COL9A1, COL9A2, COL9A3, COLCA1, COLEC10, COLEC11, COLEC12, COLGALT1, COLGALT2, COLQ, COMMD1, COMMD10, COMMD2, COMMD3, COMMD3-BMI1, COMMD4,
COMMD5, COMMD5P1, COMMD6, COMMD6P1, COMMD7, COMMD8, COMMD9, COMP, COMT, COMTD1, COP1, COP1P1, COPA, COPB1, COPB2, COPB2-DT, COPE, COPG1, COPG2, COPRS, COPS2, COPS3, COPS4, COPS5, COPS5P2,
COPS6, COPS7A, COPS7B, COPS8, COPS8-DT, COPS9, COPZ1, COPZ2, COQ10A, COQ10B, COQ2, COQ3, COQ4, COQ5, COQ6, COQ7, COQ7-DT, COQ8A, COQ8B, COQ9, CORIN, CORIN-AS1, CORO1A, CORO1B, CORO1C,
CORO2A, CORO2B, CORO6, CORO7, CORO7-PAM16, CORT, COSMOC, COTL1, COX10, COX10-DT, COX11, COX14, COX15, COX16, COX16P1, COX17, COX18, COX19, COX20, COX4I1, COX4I1P2, COX4I2, COX5A, COX5B, COX5BP2,
COX6A1, COX6A2, COX6B1, COX6B1P6, COX6B2, COX6C, COX6CP14, COX6CP15, COX6CP18, COX6CP5, COX6CP7, COX7A1, COX7A2, COX7A2L, COX7B, COX7B2, COX7C, COX7CP3, COX7CP4, COX8A, COX8C, COX8CP1, COXFA4, COXFA4L2, COXFA4L3,
CP, CPA1, CPA2, CPA3, CPA4, CPA5, CPA6, CPAMD8, CPAMD8P1, CPAP, CPB1, CPB2, CPB2-AS1, CPD, CPE, CPEB1, CPEB1-AS1, CPEB2, CPEB2-DT, CPEB3, CPEB4, CPED1, CPLANE1, CPLANE2, CPLX1
